Organism: Rattus norvegicus
Source: PathWhiz, Enrichment Map gene sets
Note: members projected from human orthologs

Genes (39):
- Abcc8 (ATP binding cassette subfamily C member 8)
- Abcc9 (ATP binding cassette subfamily C member 9)
- Adrb1 (adrenoceptor beta 1)
- Atp1a1 (ATPase Na+/K+ transporting subunit alpha 1)
- Atp1a2 (ATPase Na+/K+ transporting subunit alpha 2)
- Atp1a3 (ATPase Na+/K+ transporting subunit alpha 3)
- Atp1a4 (ATPase Na+/K+ transporting subunit alpha 4)
- Atp1b1 (ATPase Na+/K+ transporting subunit beta 1)
- Atp1b2 (ATPase Na+/K+ transporting subunit beta 2)
- Atp1b3 (ATPase Na+/K+ transporting subunit beta 3)
- Atp2a2 (ATPase sarcoplasmic/endoplasmic reticulum Ca2+ transporting 2)
- Cacna1c (calcium voltage-gated channel subunit alpha1 C)
- Cacna1g (calcium voltage-gated channel subunit alpha1 G)
- Cacna1h (calcium voltage-gated channel subunit alpha1 H)
- Cacna2d2 (calcium voltage-gated channel auxiliary subunit alpha2delta 2)
- Cacnb1 (calcium voltage-gated channel auxiliary subunit beta 1)
- Chrm2 (cholinergic receptor, muscarinic 2)
- Dlg1 (discs large MAGUK scaffold protein 1)
- Fxyd2 (FXYD domain-containing ion transport regulator 2)
- Hcn4 (hyperpolarization activated cyclic nucleotide-gated potassium channel 4)
- Kcna5 (potassium voltage-gated channel subfamily A member 5)
- Kcnd3 (potassium voltage-gated channel subfamily D member 3)
- Kcne1 (potassium voltage-gated channel subfamily E regulatory subunit 1)
- Kcne2 (potassium voltage-gated channel subfamily E regulatory subunit 2)
- Kcnh2 (potassium voltage-gated channel subfamily H member 2)
- Kcnj11 (potassium inwardly-rectifying channel, subfamily J, member 11)
- Kcnj2 (potassium inwardly-rectifying channel, subfamily J, member 2)
- Kcnj3 (potassium inwardly-rectifying channel, subfamily J, member 3)
- Kcnj4 (potassium inwardly-rectifying channel, subfamily J, member 4)
- Kcnj5 (potassium inwardly-rectifying channel, subfamily J, member 5)
- Kcnj8 (potassium inwardly-rectifying channel, subfamily J, member 8)
- Kcnk1 (potassium two pore domain channel subfamily K member 1)
- Kcnq1 (potassium voltage-gated channel subfamily Q member 1)
- Prkaca (protein kinase cAMP-activated catalytic subunit alpha)
- Scn5a (sodium voltage-gated channel alpha subunit 5)
- Slc8a1 (solute carrier family 8 member A1)
- Snta1 (syntrophin, alpha 1)
- Sntb1 (syntrophin, beta 1)
- Tpm2 (tropomyosin 2)

Pathway: Amlodipine Action Pathway
Identifier: PW000391
